Organism: Homo sapiens
Source: DisGeNET, all sources
Class: Disease or Syndrome

Score below 0.1, mostly text-mined (13):
NQO1, EDN1, GABPA, GSTM1, GSTT1, HGF, IL6, KITLG, NFE2L2, PDGFRA, CLEC11A, TNF, TYRP1

Disease: Vitiligo vulgaris
UMLS: C0858681
